Organism: Arabidopsis thaliana
Source: Gene Ontology annotations
Aspect: cellular component
Evidence codes: IDA direct assay

Genes annotated directly (1):
- FKBP15-2 (FK506- and rapamycin-binding protein 15 kD-2): colocalizes with, IDA PMID:29864524

GO term: endoplasmic reticulum cisternal network
A subcompartment of the endoplasmic reticulum consisting of flattened, disc-shaped domains known as cisternae. These are typically found close to the nucleus and are generally more prominent in secretory cells.
Identifier: GO:0071781
Synonyms: ER cisternal network
Parent terms: is a endoplasmic reticulum subcompartment
